Disease: syndromic microphthalmia 6
Species: Drosophila melanogaster
Database: Alliance of Genome Resources disease annotations
Description: A syndromic microphthalmia characterized by clinical anophthalmia or microphthalmia, retinal dystrophy, and/or myopia, associated in some cases with cerebral anomalies that has material basis in heterozygous mutation in the BMP4 gene on chromosome 14q22.2.
Identifier: DOID:0111805
Synonyms: Anophthalmia, Clinical, With Micrognathia, Malformed Ears, Digital Anomalies, And Abnormal External Genitalia; Bakrania-Ragge syndrome; BMP4-RELATED SYNDROMIC MICROPHTHALMIA; MCOPS6; Microphthalmia And Pituitary Anomalies; microphthalmia with brain and digit anomalies
Parent terms: is a autosomal dominant disease; is a syndromic microphthalmia; is a Urogenital Abnormalities; is a Congenital Limb Deformities; is a Nervous System Malformations
Evidence codes: IEA electronic annotation

Associated genes (1):
- dpp (decapentaplegic): implicated via orthology, IEA based on BMP4 (Hsa)
